# otic placode development

Organism: Gallus gallus
Source: Gene Ontology annotations
Aspect: biological process
Evidence codes: IMP mutant phenotype

The process whose specific outcome is the progression of an otic placode over time, from its formation to the mature structure.

Genes annotated directly (1):
- FOXI3 (forkhead box I3): involved in, IMP PMID:24780628

Identifier: GO:1905040
Synonyms: placoda otica development
Parent terms: is a ectodermal placode development
